# decreased circulating interleukin-4 level

Organism: Mus musculus (genes given as human orthologs)
Source: Harmonizome dataset MPO Gene-Phenotype Associations
Set type: phenotype
Association: gene-phenotype associations from phenotyping studies of knockout mice
Measurement: association by various assays depending on phenotype

reduction in the amount in the blood of a soluble factor produced by activated T-cells that induces the expression of MHC class II genes and FC receptors on B-cells and causes their proliferation and differentiation; it also acts on T-cells, mast cells and several other hematopoietic lineage cells (Mammalian Phenotype Ontology, MP_0008603)

Genes (14):
- CCR3 (C-C motif chemokine receptor 3)
- CXCL16 (C-X-C motif chemokine ligand 16)
- CD19 (CD19 molecule)
- CD28 (CD28 molecule)
- IL2 (interleukin 2)
- NFATC2IP (nuclear factor of activated T cells 2 interacting protein)
- GATA1 (GATA binding protein 1)
- FCER1A (Fc epsilon receptor Ia)
- RELB (RELB proto-oncogene, NF-kB subunit)
- ICOS (inducible T cell costimulator)
- GIMAP1-GIMAP5 (GIMAP1-GIMAP5 readthrough)
- TSLP (thymic stromal lymphopoietin)
- MAP3K14 (mitogen-activated protein kinase kinase kinase 14)
- CARD11 (caspase recruitment domain family member 11)

Link: http://www.informatics.jax.org/searches/Phat.cgi?id=MP:0008603
